Organism: Homo sapiens
Source: INOH, ConsensusPathDB

Genes (56):
ACVR1, ACVR1B, ACVR2A, ACVR2B, ACVRL1, AMHR2, BAMBI, BMP10, BMP15, BMP2, BMP3, BMP4, BMP5, BMP6, BMP7, BMP8B, BMPR1A, BMPR1B, BMPR2, CREBBP, EP300, GDF10, GDF11, GDF2, GDF3,
GDF5, GDF6, GDF7, GDF9, INHA, INHBA, INHBB, INHBC, INHBE, MAML1, MAML2, MAML3, MSTN, NODAL, SMAD1, SMAD2, SMAD3, SMAD4, SMAD5, SMAD6, SMAD7, SMAD9, SMARCA4, STAT3, TGFB1,
TGFB2, TGFB3, TGFBR1, TGFBR2, WT1, ZNF423

Pathway: BMP2 signaling TGF-beta MV
